# MMV019074

Organism: Homo sapiens
Source: Probes & Drugs

Targets (7):
- ALDH1A1 (aldehyde dehydrogenase 1 family member A1): biochemical pActivity 4.35
- AMPC: biochemical pActivity 5.0
- KDM4E (lysine demethylase 4E): biochemical pActivity 4.6
- LMNA (lamin A/C): biochemical pActivity 4.7
- MAPT (microtubule associated protein tau): biochemical pActivity 4.6
- POLB (DNA polymerase beta): biochemical pActivity 4.8
- RECQL (RecQ like helicase): biochemical pActivity 4.65
